# PMC4423606 F4

Organism: Homo sapiens
Source: Enrichr library PFOCR Pathways 2023
Set type: genes read from a pathway figure of a published paper
Resource: https://pfocr.wikipathways.org/

Genes (9):
- ALDOA (aldolase, fructose-bisphosphate A)
- G6PD (glucose-6-phosphate dehydrogenase)
- G6PDX
- GPI (glucose-6-phosphate isomerase)
- PFKFB1 (6-phosphofructo-2-kinase/fructose-2,6-biphosphatase 1)
- PGAM1 (phosphoglycerate mutase 1)
- PIGQ (phosphatidylinositol glycan anchor biosynthesis class Q)
- PPP1R2B (PPP1R2 family member B)
- TPI1 (triosephosphate isomerase 1)

Study: PMC4423606
